Organism: Homo sapiens
Source: Harmonizome dataset GeneRIF Biological Term Annotations
Set type: biological term
Association: gene-biological term associations from literature-supported statements describing functions of genes
Measurement: association by literature curation

Genes (9):
- NCK2 (NCK adaptor protein 2)
- IL2RA (interleukin 2 receptor subunit alpha)
- CD3E (CD3 epsilon subunit of T-cell receptor complex)
- PAX5 (paired box 5)
- CD3D (CD3 delta subunit of T-cell receptor complex)
- CD68 (CD68 molecule)
- TRB (T cell receptor beta locus)
- ICAM1 (intercellular adhesion molecule 1)
- CD247 (CD247 molecule)

Gene set: cd3epsilon
